16353136-Table4
Homo sapiens, Harmonizome dataset GeneSigDB Published Gene Signatures

Study: PMID:16353136
Link: http://genesigdb.org/genesigdb/signaturedetail.jsp?signatureId=16353136-Table4
Set type: PubMedID
Association: gene-PubMedID associations by PubMedID of publication reporting gene signature
Measurement: association by data aggregation

Genes (27):
- ALOX12B (arachidonate 12-lipoxygenase, 12R type)
- BNIP3 (BCL2 interacting protein 3)
- CELSR1 (cadherin EGF LAG seven-pass G-type receptor 1)
- DTL (denticleless E3 ubiquitin protein ligase adapter)
- FLG2 (filaggrin 2)
- GYS2 (glycogen synthase 2)
- HBA1 (hemoglobin subunit alpha 1)
- IGFBP6 (insulin like growth factor binding protein 6)
- ISG15 (ISG15 ubiquitin like modifier)
- KLK7 (kallikrein related peptidase 7)
- KRT13 (keratin 13)
- KRT7 (keratin 7)
- MCM2 (minichromosome maintenance complex component 2)
- PDCD4 (programmed cell death 4)
- PLOD2 (procollagen-lysine,2-oxoglutarate 5-dioxygenase 2)
- PLSCR1 (phospholipid scramblase 1)
- PPL (periplakin)
- RHCG (Rh family C glycoprotein)
- RRM2 (ribonucleotide reductase regulatory subunit M2)
- S100A7 (S100 calcium binding protein A7)
- SPP1 (secreted phosphoprotein 1)
- SPRR1A (small proline rich protein 1A)
- SPRR3 (small proline rich protein 3)
- TMPRSS11D (transmembrane serine protease 11D)
- TMPRSS11E (transmembrane serine protease 11E)
- TYMS (thymidylate synthetase)
- UPK1A (uroplakin 1A)
